# phosphatidylserine biosynthetic process

Organism: Sus scrofa
Source: Gene Ontology annotations
Aspect: biological process
Evidence codes: IEA electronic annotation

The chemical reactions and pathways resulting in the formation of phosphatidylserines, any of a class of glycerophospholipids in which the phosphatidyl group is esterified to the hydroxyl group of L-serine.

Genes annotated directly (2):
- PTDSS1 (phosphatidylserine synthase 1): involved in, IEA
- PTDSS2 (phosphatidylserine synthase 2): involved in, IEA

Identifier: GO:0006659
Synonyms: phosphatidylserine anabolism; phosphatidylserine biosynthesis; phosphatidylserine formation; phosphatidylserine synthesis
Parent terms: is a phosphatidylserine metabolic process; is a modified amino acid biosynthetic process; is a glycerophospholipid biosynthetic process
